# aldose 1-epimerase activity

Organism: Canis lupus familiaris
Source: Gene Ontology annotations
Aspect: molecular function
Evidence codes: IEA electronic annotation

Catalysis of the reaction: alpha-D-glucose = beta-D-glucose. Also acts on L-arabinose, D-xylose, D-galactose, maltose and lactose.

Genes annotated directly (1):
- GALM (galactose mutarotase): enables, IEA

Identifier: GO:0004034
Parent terms: is a racemase and epimerase activity, acting on carbohydrates and derivatives
